myofibrillar myopathy 11
Xenopus tropicalis, Alliance of Genome Resources disease annotations

A myofibrillar myopathy that is characterized by onset of slowly progressive proximal muscle weakness in the first decade of life and that has material basis in homozygous or compound heterozygous mutation in the UNC45B gene on chromosome 17q11.

Identifier: DOID:0081338
Synonyms: congenital myopathy with eccentric cores; MFM11
Parent terms: is a myofibrillar myopathy
Evidence codes: IEA electronic annotation

Associated genes (1):
- unc45b (unc-45 myosin chaperone B): implicated via orthology, IEA based on UNC45B (Hsa)
